decreased grip strength
Mus musculus (genes given as human orthologs), Harmonizome dataset MPO Gene-Phenotype Associations

reduced ability to grasp and hold objects, often measured as time spent hanging from an object or wire (Mammalian Phenotype Ontology, MP_0010053)

Link: http://www.informatics.jax.org/searches/Phat.cgi?id=MP:0010053
Set type: phenotype
Association: gene-phenotype associations from phenotyping studies of knockout mice
Measurement: association by various assays depending on phenotype

Genes (150):
TRIM32, SYT7, DYNC1H1, IFT20, SHANK3, EYA3, TPCN2, TRPC3, RBFOX3, SMS, TNFRSF1B, MCU, COX4I2, GTF2IRD1, GRIA2, ZMPSTE24, TNC, KCNA2, SELENOP, ANKH, MYO6, UCHL1, FABP3, GNAS, MECOM,
FAM117B, TIMM23, CTF1, RYR1, NRDC, STIM2, AR, FGF14, PACS2, DCX, PITX3, PTPRR, NPC1, DLG4, SCYL1, SLC38A10, COL4A1, NKX1-1, APP, MYO7A, MYH1, L1CAM, CELSR1, USH1C, MTA1,
ELMOD1, PSIP1, TRDN, SACK1G, PPARGC1A, MBNL3, BLOC1S1, SRSF4, SMN1, ITGB5, LMNA, MYH4, ELK4, GAA, SLC18A3, FLOT2, NSUN2, BBS4, PARK7, BABAM2, BBS5, ACTA1, FBXO11, CHRNE, RNF7,
ASCC3, FMR1, MYBPC3, BACE1, DAG1, GRIA4, PLA2G6, AHCYL1, MECP2, PTCH1, MAPK8IP2, CNTF, EPHA4, GAMT, RHOBTB3, FGD4, SEPTIN8, SLC25A38, COL12A1, CAV1, NIPSNAP1, CRYAB, VCP, DMD, ARID4A,
CACNA1A, KCTD10, CHD7, ELFN1, AFF3, WDR37, YIPF1, KDM8, MUSK, LTN1, VPS54, CPE, SLC26A4, HMGN3, NRCAM, RORA, RND3, POMK, CDKAL1, HTR2C, TARDBP, MIB2, IGHMBP2, FGF10, CDH23,
XBP1, ZNF175, ACHE, EPM2A, MGAT2, SURF1, CD86, PMP22, CACNA1S, MTM1, CD55, TRMT1L, FOXB1, DTNA, B9D1, LARGE1, IREB2, DNAJC5, ARCN1, FBN2, DNASE1L2, UBE3B, GARS1, FXR1, COMP
